abnormally open neural tube
Xenopus laevis, Xenbase phenotype annotations

Abnormal(ly) open of neural tube (Temporary definition).

Identifier: XPO:0115628

Genes whose perturbation gives this phenotype (7):
- crim1.S (cysteine rich transmembrane BMP regulator 1 (chordin-like) S homeolog): morpholino injection PMID:22427856
- crim1.L (cysteine rich transmembrane BMP regulator 1 (chordin-like) L homeolog): morpholino injection PMID:22427856
- tmem79.S (transmembrane protein 79 S homeolog): mRNA injection PMID:32924931; morpholino injection PMID:32924931
- cacna1h.S (calcium channel, voltage-dependent, T type, alpha 1H subunit S homeolog): morpholino injection PMID:26489462
- cacna1h.L (calcium channel, voltage-dependent, T type, alpha 1H subunit L homeolog): morpholino injection PMID:26489462
- tmem79.L (transmembrane protein 79 L homeolog): mRNA injection PMID:32924931; morpholino injection PMID:32924931
- folr1.L (folate receptor alpha L homeolog): morpholino injection PMID:38388461
